Organism: Homo sapiens
Source: Harmonizome dataset GWAS Catalog SNP-Phenotype Associations
Set type: phenotype
Association: gene-phenotype associations by manual GWAS curation
Measurement: genetic association by data aggregation from genome-wide association and other genetic association studies

Genes (12):
FTO, RORA, CPHL1P, NR3C2, FOXP1, KCNH5, PMS1, STXBP6, LHPP, MGAT5, SMAD6, RBFOX1

Gene list: Subcutaneous adipose tissue
Is a quantification of a particular location of adipose tissue. (Experimental Factor Ontology, EFO_0004766)
Link: https://www.ebi.ac.uk/gwas/search?query=Subcutaneous adipose tissue
